Organism: Gallus gallus
Source: Gene Ontology annotations
Aspect: biological process
Evidence codes: IEA electronic annotation

Genes annotated directly (3):
- GRB10 (growth factor receptor bound protein 10): involved in, IEA
- PRKCB (protein kinase C beta): involved in, IEA
- ROBO1 (roundabout guidance receptor 1): involved in, IEA

GO term: positive regulation of vascular endothelial growth factor receptor signaling pathway
Any process that activates or increases the frequency, rate or extent of vascular endothelial growth factor receptor signaling pathway activity.
Identifier: GO:0030949
Synonyms: positive regulation of vascular endothelial growth factor receptor signalling pathway; positive regulation of VEGF receptor signaling pathway; positive regulation of VEGF receptor signalling pathway; up regulation of vascular endothelial growth factor receptor signaling pathway; up-regulation of vascular endothelial growth factor receptor signaling pathway; upregulation of vascular endothelial growth factor receptor signaling pathway
Parent terms: is a positive regulation of signal transduction; is a regulation of vascular endothelial growth factor receptor signaling pathway
Regulates: positively regulates vascular endothelial growth factor receptor signaling pathway
